threonyl-tRNA aminoacylation
Gallus gallus, Gene Ontology annotations

The process of coupling threonine to threonyl-tRNA, catalyzed by threonyl-tRNA synthetase. The threonyl-tRNA synthetase is a class-II synthetase. The activated amino acid is transferred to the 3'-OH group of a threonine-accetping tRNA.

Identifier: GO:0006435
Parent terms: is a tRNA aminoacylation for protein translation
Aspect: biological process
Evidence codes: IBA biological aspect of ancestor; IEA electronic annotation

Genes annotated directly (3):
- TARSL2 (threonyl-tRNA synthetase like 2): involved in, IEA; IBA
- TARS (threonyl-tRNA synthetase): involved in, IEA; IBA
- TARS2 (threonyl-tRNA synthetase 2, mitochondrial (putative)): involved in, IEA; IBA
